Organism: Homo sapiens
Source: ChEA3 tissue library, skin
Content: genes co-expressed with the factor in samples of this tissue

Co-expressed genes (300):
NCMAP, CTD-2521M24.4, ZNF556, FRRS1L, ATP1A4, CHST6, NLRP12, CATSPERG, ZNF382, ZBTB8B, HAMP, PSPN, TRIM73, PDCD6IPP2, CTRC, KCNA7, FCAR, ZNF620, SLC26A8, MYT1L, RHBG, CYP3A43, TCF23, SPIB, SLC28A2,
CEACAM22P, TMEM236, SAG, ZNF713, AC156455.2, SVOP, C5AR2, NPFFR1, ATCAY, HCAR1, RP11-586D19.1, RP11-153I24.5, ACBD7, SLC25A21, MRPS17P1, POLN, MEFV, PTCHD1, CYP1A2, RP11-169L17.3, ODCP, A1BG, RP11-307A17.2, RP11-229P13.2, ADGRD2,
AC016712.1, PDE4C, AC110926.4, CA5A, USHBP1, PDZD7, SMIM31, TTC16, DRAXIN, LILRA2, TMEM266, ZNF835, ZNF793, ADGRG2, IYD, ZNF385C, C1orf167, MTCO1P25, RP11-266L9.1, RSPH10B2, NIBAN3, ASB18, AP006285.1, AP006285.2, TMEM213,
GFI1B, RPS6P20, ZNF567, PRR19, SEPTIN14, ZNF674, BEND2, FAM227A, SCIMP, BCL2L15, LRRD1, CRX, SLC36A2, YWHAQP5, CFAP97D1, BCL2L14, RP11-58E21.1, DACT3, AP4S1, KCTD19, ZNF843, ZNF169, LINC03042, CTC-281F24.3, CABP4,
RP11-566K19.12, ZNF665, RP11-286N22.8, ADAM29, F2RL3, RP5-1000K24.2, OLA1P2, CHRNA7, ABHD1, DAND5, CACNG8, RP11-648O15.1, PTGES3L, SLC52A1, CGAS, STMND1, MDS2, CTCFL, ZNF554, IL12RB1, PPP5D1P, KLB, CLNK, SPMIP5, CCDC198,
CEP76, RP11-175P13.3, AC111200.2, ZNF154, ARL2BPP3, LGSN, RBM22P2, MORN3, KCNK3, WDR97, TLCD3B, NUGGC, SLC24A2, RP11-77H9.1, SULT2A1, CDC20B, RP11-820K3.3, ZNF383, AGMAT, PRAM1, FBXW10, ABCB9, RP11-551L14.4, GALR1, CDH17,
VSIG1, ZNF490, TSLIG3C, CYP17A1, MAST1, TPTE2P2, GP2, HSCB, METTL2B, ABHD18, AC023491.2, FFAR4, ACOXL, HMGB1P39, MTFMT, E2F3P2, MYL10, RIMKLA, FCRL2, GRM6, XKR5, FLJ42102, IZUMO2, MPLKIP, TSGA13,
TMEM105, CFAP74, ABCC6, ACTG1P9, ZNF785, SLC51A, PLEKHD1, AC073065.3, ZNF90, RP11-570L14.1, WDR31, Z97634.3, AC005176.2, ST18, VENTX, ZNF557, ANXA13, MEIOC, RP11-804M7.1, C2orf81, ONECUT3, C5AR1, SLAMF6, KIR3DX1, MOBP,
STRC, CTB-134H23.3, SPIRE2, SWSAP1, SLC19A3, CFAP92, ADRA1A, CSTL1, ZNF844, SSTR2, OR51E2, AGXT, GEMIN6, TMEM191C, TAS2R4, ZNF8, ZNF829, RP11-809N15.3, DHODH, KIF6, DFFB, MPIG6B, AC010886.2, SLC11A1, WNT9B,
WHAMMP2, ZNF101, PABIR3, CCDC62, RP11-624J6.2, IL10, ZNF969P, OLA1P3, DNAJB7, ZNF568, SIGLEC11, MSANTD1, ACSL6, DYNC2LI1, CHRNB4, RP11-515E23.1, DGKB, ZNF19, RP11-333E13.4, MTND4P30, FOXL2NB, TLR10, SH2D6, LDHBP1, ZNF660,
RP11-288E14.2, SCN3B, ZBTB8A, RP5-961K14.2, MYCBPAP, RP11-583F2.1, ZNF766, CDH18, OTUD6A, CTD-2026D20.3, P2RX5-TAX1BP3, SYT5, LILRA6, AC063976.7, RP11-617J18.1, CATSPERB, TRPM8, TERB1, LRRC74B, EYS, PCDHGA8, ZNF813, ZNF774, PRND, CPAMD8,
ST8SIA5, SLC25A34, WHAMMP3, BNIP3P28, ZIK1P1, TMEM78, GYG2P1, SLC14A2, SKP1, TMEM130, BNIP3P37, POU5F1B, AKAP5, RP11-483G21.3, RAD9B, OPRD1, C8orf34, RP4-701O16.5, AC009967.3, SLC30A2, ANKRD62, RP11-153M7.3, PDE6B, CDH7, NAP1L6P

Transcription factor: ZFP82 (ZFP82 zinc finger protein)
